Gene list: e1a
Organism: Homo sapiens
Source: Harmonizome dataset GeneRIF Biological Term Annotations
Set type: biological term
Association: gene-biological term associations from literature-supported statements describing functions of genes
Measurement: association by literature curation

Genes (48):
- CTNNB1 (catenin beta 1)
- E2F1 (E2F transcription factor 1)
- BCL2 (BCL2 apoptosis regulator)
- CFLAR (CASP8 and FADD like apoptosis regulator)
- THRB (thyroid hormone receptor beta)
- CTBP1 (C-terminal binding protein 1)
- POLR2A (RNA polymerase II subunit A)
- RNF20 (ring finger protein 20)
- REST (RE1 silencing transcription factor)
- FOXO3 (forkhead box O3)
- TGFBR2 (transforming growth factor beta receptor 2)
- HRAS (HRas proto-oncogene, GTPase)
- ZMYND11 (zinc finger MYND-type containing 11)
- PMAIP1 (phorbol-12-myristate-13-acetate-induced protein 1)
- FBXW7 (F-box and WD repeat domain containing 7)
- GOLM1 (golgi membrane protein 1)
- SMAD7 (SMAD family member 7)
- VEGFA (vascular endothelial growth factor A)
- MIR214 (microRNA 214)
- KAT2A (lysine acetyltransferase 2A)
- HDAC1 (histone deacetylase 1)
- TP73 (tumor protein p73)
- CXCL8 (C-X-C motif chemokine ligand 8)
- EGFR (epidermal growth factor receptor)
- BIN1 (bridging integrator 1)
- TGFB1 (transforming growth factor beta 1)
- ZBED1 (zinc finger BED-type containing 1)
- TFDP1 (transcription factor Dp-1)
- PSMB10 (proteasome 20S subunit beta 10)
- CTBP2 (C-terminal binding protein 2)
- RB1 (RB transcriptional corepressor 1)
- MDM2 (MDM2 proto-oncogene)
- EP300 (EP300 lysine acetyltransferase)
- PTHLH (parathyroid hormone like hormone)
- RELA (RELA proto-oncogene, NF-kB subunit)
- SLPI (secretory leukocyte peptidase inhibitor)
- MED23 (mediator complex subunit 23)
- PEA15 (proliferation and apoptosis adaptor protein 15)
- PAF1 (PAF1 component of Paf1/RNA polymerase II complex)
- NFKB1 (nuclear factor kappa B subunit 1)
- IL6 (interleukin 6)
- TERT (telomerase reverse transcriptase)
- CHGA (chromogranin A)
- MYC (MYC proto-oncogene, bHLH transcription factor)
- EP400 (E1A binding protein p400)
- MITF (melanocyte inducing transcription factor)
- CCND1 (cyclin D1)
- E2F3 (E2F transcription factor 3)
